PD218893
Homo sapiens, Probes & Drugs

Targets (7):
- TACR3 (tachykinin receptor 3): biochemical pActivity 6.03; cellular pActivity 6.96
- TSHR (thyroid stimulating hormone receptor): biochemical pActivity 5.5
- NLRP3 (NLR family pyrin domain containing 3): cellular pActivity 5.52
- CYP2D6 (cytochrome P450 family 2 subfamily D member 6 (gene/pseudogene)): biochemical pActivity 4.5
- LEF: biochemical pActivity 4.8
- TACR2 (tachykinin receptor 2): biochemical pActivity 5.08; cellular pActivity 5.91
- CYP2C9 (cytochrome P450 family 2 subfamily C member 9): biochemical pActivity 4.9
